# inflammatory bowel disease

Organism: Homo sapiens
Source: GenCC gene-disease validity submissions

Genes (10):
- DUOX2 (dual oxidase 2): strong (autosomal recessive, PanelApp Australia) PMID:26301257 PMID:27373512
- FMNL2 (formin like 2): limited (autosomal dominant, PanelApp Australia) PMID:34043722
- ALPI (alkaline phosphatase, intestinal): moderate (autosomal recessive, PanelApp Australia) PMID:29567797 PMID:32084423
- NKX2-3 (NK2 homeobox 3): limited (autosomal dominant, PanelApp Australia) PMID:31498527
- HSPA1L (heat shock protein family A (Hsp70) member 1 like): moderate (autosomal dominant, PanelApp Australia) PMID:28126021
- TRIM22 (tripartite motif containing 22): limited (autosomal recessive, Ambry Genetics)
- NOX1 (NADPH oxidase 1): limited (x-linked, PanelApp Australia) PMID:29091079 PMID:32064493
- TLR4 (toll like receptor 4): limited (autosomal recessive, PanelApp Australia) PMID:31083239 PMID:31442584
- SLCO2A1 (solute carrier organic anion transporter family member 2A1): strong (autosomal recessive, PanelApp Australia) PMID:22331663 PMID:23509104
- ANKZF1 (ankyrin repeat and zinc finger peptidyl tRNA hydrolase 1): moderate (autosomal recessive, PanelApp Australia) PMID:28302725

Shown not to apply (1):
- ANKZF1 : disputed evidence (unknown, ClinGen) PMID:28302725

Identifier: MONDO:0005265
